# embryonic olfactory bulb interneuron precursor migration

Organism: Rattus norvegicus
Source: Gene Ontology annotations
Aspect: biological process
Evidence codes: ISO sequence orthology

The directed movement of individual interneuron precursors during the embryonic development of the olfactory bulb.

Genes annotated directly (2):
- Arx (aristaless related homeobox): acts upstream of or within, ISO
- Rac1 (Rac family small GTPase 1): acts upstream of or within, ISO

Identifier: GO:0021831
Parent terms: is a substrate-independent telencephalic tangential interneuron migration; is a tangential migration from the subventricular zone to the olfactory bulb; part of olfactory bulb interneuron development
